Organism: Mus musculus
Source: ChIP-Atlas target genes
Method: ChIP-seq peaks within 1 kb of the transcription start site, averaged over public experiments; at most 1,000 genes are listed

Genes ranked by mean peak score (795):
Zfp609, Ccdc194, Cenpu, Tulp2, Bnip1, Hmgxb4, Kmt2a, Fut10, Ndufaf3, Rif1, Fbxo27, Lrpap1, Amotl2, Etfrf1, Dnai7, Kansl3, Eps15, Ints10, Eif4e1b, Slc25a53, Ido1, Ywhaz, Gstm1, 1700008O03Rik, Zcrb1,
Pphln1, Abhd11, Thbs2, Denr, Rassf1, Gpx8, Oasl1, Spred1, Lpp, Myo10, C1ql4, Rlim, Cdx1, Eif4a3, Wnt8a, Mrpl12, Zp3, Susd6, Spint1, Slc6a6, Tmem177, Foxh1, Slc30a2, Plin3, Cdsn,
Cdh10, Pafah1b3, Flot1, Dhx32, Zfp998, Fam110a, Arhgef3, Shroom3, Selenov, Ndst1, Uhrf1, Fam169a, Mllt6, Prickle1, Fbxo15, Acp6, Ptov1, Kdm3a, Asmt, Tspan9, Rbbp7, Qrich1, Parvb, Det1, E4f1,
Lamp1, Wwox, Iars2, Eif2d, Abcg1, Uckl1, Gid8, Dido1, Il33, Sox9, Upp1, Abcf2, Etv1, Stk38, Nfkbiz, Nova2, Gm14393, Ube2z, Sulf1, Scn1a, Rab5a, Zkscan17, Cnpy1, Srebf2, Zyg11a,
Gjb3, Cdk12, Nsun5, Sf3b4, Urgcp, Cpz, Kcnj8, Zfyve21, Plaur, Bcl7c, Pld2, Phf12, H2-DMa, Brd2, Tomt, Lamtor1, Fhip2b, Prex1, Syt7, Srrm4, Mroh6, Tmcc1, Scnm1, Lysmd1, Zfp568,
Usp3, Serf2, Smarcd2, Zscan10, Emilin2, Fundc1, Chd9, Vps33b, Trp53bp1, Mrps33, Foxp1, Anxa5, 1810062G17Rik, Pigv, Anapc10, Abce1, Ifitm1, Tmem131, Sh2d3c, Ddx42, Ccdc47, Mad2l1, Parva, Vegfc, Stmn1,
Mapk4, Fam111a, Mad1l1, Akap19, Dpys, Mpig6b, Trmt44, Pstpip1, Hdac9, Fkbpl, Cryge, Pipox, Chchd2, Slc25a1, Porcn, Nedd9, Mtf2, Bptf, Krtap12-24, Actr3, Tjp3, Pitx1, Nr5a2, Pih1d1, Aldh16a1,
Glrx3, Vmn1r77, Eif4ebp2, Fsbp, Capn3, Rasgrp2, Zfp819, Ebi3, Mcmdc2, Dnajb4, Myadml2, Cd109, Gm3173, Tfap2a, Snx12, Camta2, Sars1, Il10, Pax9, Krcc1, Usp1, Fmr1nb, Txlnb, Wdr77, Nrarp,
Ccdc60, Atp5pb, Mapk14, Gadd45g, Rpe, Tbc1d15, Lrrtm3, Lemd1, Ppm1b, Mtus2, Prps1, Siral2, Arid1a, Ubr5, Arid3a, Zfp148, Col5a2, Lama5, Nudcd1, Eny2, Cdc14b, Adap2, Abcb8, Zfp518b, Hoxd11,
Ank3, Abcb6, Sms, Slc7a3, Dffa, Arrdc2, Snx15, Fcor, Rnf182, Dlg4, Aox1, Lpar1, Hdac5, Scamp5, Foxred2, Nhsl1, Lypd3, Large2, Unc5a, Lmo1, Aebp2, Zfp608, Liph, Dcdc2a, Cep112,
Atp6ap2, Tfe3, Gm45927, Clk2, Gata4, Zmiz1, Uhrf2, Ssbp2, Vash2, Shb, Mtor, Fgf23, Zfpl1, Cdca5, Dpf3, Soat1, Parp16, Notch1, Crebzf, Usp27x, Slc39a14, Ptk2b, Nelfcd, Atl2, Khdrbs3,
Lrch4, Cfap36, Bicra, Adsl, Zbed3, Itpr1, Cul9, Tpi1, Ptp4a3, Hip1, Ywhag, Dnmbp, Insyn2b, Hibch, Zfp955a, Trim27, Sspn, Nono, Zfp268, Zfyve26, Zfp955b, Syp, Retn, Rad51b, Rbpj,
Pex5, Lrrn4, Ube2d3, Trappc9, Set, Oas1g, Nutf2, Map3k14, Kcnj4, Rabl2, Neu1, Ints3, Zfp93, Scyl1, Kcmf1, Zfp182, Rbm39, Ireb2, Sp140, Nanog, Gsk3b, Phf10, Bcar1, Rdx, Epn3,
Elmo2, Wwp1, Hsd17b10, Ccdc174, Arhgap29, Nrde2, Tmem209, Ssmem1, Pet117, Kat14, Eif2ak3, Akap11, Wwc2, Tns4, Nsd3, Irgc, Epn2, Cdc14a, Zswim6, Nap1l4, Hdac1, Gid4, Glipr2, Gcnt2, Marchf7,
Casz1, Actb, Tle6, Stxbp6, Spp1, Xrcc6, Wfikkn1, Dynlt4, Siah1b, Desi1, Btbd19, Arpp19, Zfp771, Trim6, Scrt1, Cox4i2, Adamts16, Rab11fip3, Ip6k1, Inip, Cln8, Atp5mg, Sfxn2, Paox, Arl3,
Stpg1, Snx11, Nipal3, Neurog1, Tmem100, Slc25a4, Cox5b, AW549877, Zfp335, Vamp1, Dipk2a, Prodh2, Islr2, Nkain4, Ninj2, Fubp3, Brd3, Adipor2, Mob1a, Sox8, Myod1, Gypa, Galm, En2, Cmpk2,
Acsl4, Snurf, Snrpn, Lnpep, Dennd2c, Prdm15, Optn, Apc, Phyh, Myef2, Ankfy1, Gjc1, Fgd4, Brpf1, Ankrd6, Adgrl1, Slco5a1, Rnf125, Dnah1, Tmem39a, Prrc2a, Oplah, Jag1, Aen, Tgif1,
Phactr1, H2bc6, Dennd6b, Wdr83os, Wdr83, Tnnt3, Tmem220, Spink8, Rfx4, Or8g19, Creld2, Alg12, Zic2, Dppa5a, Slc35g1, Rab24, Prelid1, Pofut2, Kcnmb2, Gimap5, Zkscan2, Lrrc23, Amt, Ahsa2, U2af2,
Qdpr, Mnt, Map3k7, Hspa4, Rgs16, Dnmt3l, Timm10b, Dph5, Coq8a, Cdhr4, Arfip2, Alpk1, Tomm20, Arfgap3, Phc2, Epc1, Dmc1, Capn10, Zfp428, Zcchc14, Tmed10, Syngr1, Opa3, Kmt5a, Ist1,
Cdh6, Zmat5, Rpl13a, Abcg2, Zfp523, Surf6, Rpl35, Polr1d, Lnx2, Hunk, Gpx1, Entrep2, Dock6, Btrc, Tvp23a, Tm7sf3, Setd3, Gps2, Defb10, Ccnk, Styxl1, Smarca2, Rab4b, Ptprr, Mdh2,
Igfbp2, Socs2, Pbx2, Trib3, Psmd5, Ldhb, Gpat3, Csrp1, Wdr27, Usp28, 1600012H06Rik, Tmem121b, Cpsf4l, Ado, Zfp384, Hps3, Pfn4, Mkrn1, Gprc5a, Tdrd3, Nrdc, Hexa, Ezh2, Tmco1, Knop1,
Klhl26, Iqck, Hemk2, Kifc1, Slf2, Rsph1, Prdm6, Actr1a, Wnt9a, Map1a, Fubp1, Dad1, Cog7, Bdnf, Aspg, Abhd4, Tfdp1, Phkg2, Mrpl24, Cryzl2, Zfp141, Wdr6, Krt18, Kctd18, Acap1,
Drc8, Dlat, Amd2, Amd1, Cers2, Asb8, Nin, Exd1, Chp1, Odad4, Plch1, Zfp710, Runx1t1, Klf11, Hnrnpa3, Vps26b, Vcan, Rnf38, Prickle2, Ncapd3, Hspe1, Hspd1, Dnajb6, Scn2a, Zfp553,
Zfp54, Serpinb9b, Mfge8, Lrp2, Zfp280d, Vrk1, Smim11, Smarca5, Sarm1, Robo4, Rad9a, Alkbh4, Hspb1, Ash2l, Trim34a, Mageb16, Lsm14a, Lrriq4, Lrrc34, Il1rapl1, Hgh1, Ercc2, Ddt, Cdkn1c, Pfkl,
Mylpf, Anxa6, Wipf1, Sbk1, Chd7, Snx13, Cacna1h, Ubl3, Tnrc6b, Stil, Sptssa, Spag7, Slfn9, Nbr1, Mtfr1, Mroh5, Brca1, Atad3a, Tbl1x, Grn, Cnot10, Lef1, Zbtb47, Gm10406, Zfp763,
Vtcn1, Vars2, Thy1, Srsf11, Rell2, Rad51d, Pnp, Mcf2, Limk2, Hcn4, Galk2, Dag1, Cops2, Cdc20, Card19, Ttc27, Kif22, Sypl2, Schip1, Rbbp8nl, Rab29, Mdk, Kmt2d, Galk1, Top2b,
Mbd4, Ift122, Serinc4, Hypk, Gfra2, Stap2, Slc12a2, Hck, Vps45, Sulf2, Rpp38, Plcxd1, Pcgf2, Mmp11, Lgals1, Izumo2, Glo1, Chchd10, Dtymk, Adgra2, Kmt2c, Gm3752, Cald1, Slc7a5, Ints4,
Chst8, Slc1a5, N4bp2, Dync1i2, Csnk1a1, Blvrb, Zfp607b, Vnn1, Tmem208, Tedc1, Stk40, Rgs12, Slc68a1, Map3k10, Macrod1, Fbxl9, Elf4, Chchd3, Atg4d, Tjp2, Sh2b1, Nedd4l, Entpd1, Agap2, Aasdh,
Sox21, Sfi1, Fgfbp1, Arnt, Reep1, Mob4, Ppp1r35, Phc1, Or6d12, Dnajc16, Sarnp, Ormdl2, Ogt, Spryd3, Phyhd1, Mtmr4, Dmxl1, Timm50, Rerg, Rcn1, Midn, Lactb, Eloa, Clip2, Frmpd1,
Cacng2, Srsf9, Pakap, Nxpe3, Rangap1, Prcc, Phb2, Kash5, Exoc3l4, Emg1, Crls1, Brinp2, Adap1, Tnrc18, Ogfr, Nlrc3, Magi2, Hoxc13, Cercam, Tuba1c, Mesd, Usp48, Slc9a9, Ppme1, Cltc,
C2cd3, Nxt1, Azin1, L3mbtl2, Gpr19, Foxf1, Sptbn1, Fzd10, Rsl24d1, Itga1, Puf60, Ptgfrn, Kif18a, Cyp11a1, Crebl2, Cep128, C1rb, Prkn, Pacrg, Nid2, Hes6, Slc43a1, Nucks1, Prox1, St6galnac2,
Cd38, Ston1, Aaas, Tbc1d14, Klhl15, B3gnt5, Sec24c, Prdm10, Rpl26, Btaf1, Shisa7, Rhpn2, Rpl22, Gas1, Cyb5r1, Syne2, Ankrd10, Rsph4a, Tlcd2, Dnmt3b

Factor: Prdm14 (PR domain containing 14)
